Organism: Danio rerio
Source: Gene Ontology annotations
Aspect: biological process
Evidence codes: IBA biological aspect of ancestor; IEA electronic annotation; ISS sequence or structural similarity

Genes annotated directly (4):
- ufl1 (UFM1-specific ligase 1): involved in, ISS
- rnf152 (ring finger protein 152): involved in, IEA; ISS; IBA
- becn1: involved in, ISS
- sh3bp4a (SH3-domain binding protein 4a): involved in, ISS

Genes annotated directly: involved in, IBA (6):
prkaa1, depdc5, si:ch211-250g4.3, gsk3ba, gsk3bb, prkaa2

Further genes annotated to more specific terms (14):
- wdr45 (WD repeat domain 45)
- ambra1a
- tsc2 (TSC complex subunit 2)
- snx30 (sorting nexin family member 30)
- sesn4 (sestrin 4)
- smcr8b (Smith-Magenis syndrome chromosome region, candidate 8b)
- ambra1b
- scoca (short coiled-coil protein a)
- sting1 (stimulator of interferon response cGAMP interactor 1)
- ddrgk1 (DDRGK domain containing 1)
- rab3gap1 (RAB3 GTPase activating protein subunit 1)
- scocb (short coiled-coil protein b)
- sesn3 (sestrin 3)
- wdr24 (WD repeat domain 24)

GO term: positive regulation of autophagy
Any process that activates, maintains or increases the rate of autophagy. Autophagy is the process in which cells digest parts of their own cytoplasm.
Identifier: GO:0010508
Parent terms: is a positive regulation of catabolic process; is a regulation of autophagy
Regulates: positively regulates autophagy
Child terms with annotated genes: positive regulation of macroautophagy (15); positive regulation of autophagy of mitochondrion (2)
